Organism: Homo sapiens
Source: Enrichr library CellMarker 2024
Set type: marker genes of a cell type
Resource: http://bio-bigdata.hrbmu.edu.cn/CellMarker/

Genes (17):
CCL2 CD34 CLDN5 CLEC14A EMCN FLT1 FN1 KDR NELL1 PECAM1 PLVAP PTPRB TEK TFPI VCAM1 VEGFC VWF

Gene set: Endothelial Cell Kidney Human
